GO term: sulfate adenylyltransferase (ATP) activity
Species: Pseudomonas aeruginosa PAO1
Database: Gene Ontology annotations
Description: Catalysis of the reaction: sulfate + ATP + H+ = adenosine 5'-phosphosulfate + diphosphate.
Identifier: GO:0004781
Synonyms: ATP:sulfate adenylyltransferase activity; sulphate adenylyltransferase (ATP) activity
Parent terms: is a sulfate adenylyltransferase activity
Aspect: molecular function
Evidence codes: IBA biological aspect of ancestor; IEA electronic annotation

Genes annotated directly (2):
- cysN (bifunctional sulfate adenylyltransferase subunit 1/adenylylsulfate kinase): enables, IEA
- cysD (sulfate adenylyltransferase subunit 2): enables, IEA; IBA
